# Ocelloid

Organism: Homo sapiens
Source: Harmonizome dataset COMPARTMENTS Text-mining Protein Localization Evidence Scores 2025
Set type: cellular component
Association: protein-cellular component associations from automated text-mining of biomedical literature
Measurement: association by text-mining

Genes (33):
- RHOD (ras homolog family member D)
- ATP4A (ATPase H+/K+ transporting subunit alpha)
- ATP12A (ATPase H+/K+ transporting non-gastric alpha2 subunit)
- SIX3 (SIX homeobox 3)
- L1TD1 (LINE1 type transposase domain containing 1)
- ADCK2 (aarF domain containing kinase 2)
- SIX1 (SIX homeobox 1)
- NXNL1 (nucleoredoxin like 1)
- PRMT2 (protein arginine methyltransferase 2)
- HOXC4 (homeobox C4)
- PRMT7 (protein arginine methyltransferase 7)
- CAV2 (caveolin 2)
- KCNK4 (potassium two pore domain channel subfamily K member 4)
- PAX6 (paired box 6)
- GHSR (growth hormone secretagogue receptor)
- HVCN1 (hydrogen voltage gated channel 1)
- CAMKMT (calmodulin-lysine N-methyltransferase)
- KCNJ8 (potassium inwardly rectifying channel subfamily J member 8)
- CACNA1B (calcium voltage-gated channel subunit alpha1 B)
- GNA12 (G protein subunit alpha 12)
- IL16 (interleukin 16)
- PRMT1 (protein arginine methyltransferase 1)
- KRT76 (keratin 76)
- IL2RG (interleukin 2 receptor subunit gamma)
- PRMT5 (protein arginine methyltransferase 5)
- CACNA1A (calcium voltage-gated channel subunit alpha1 A)
- ABCC8 (ATP binding cassette subfamily C member 8)
- FEN1 (flap structure-specific endonuclease 1)
- RNF7 (ring finger protein 7)
- BSG (basigin (Ok blood group))
- GNAQ (G protein subunit alpha q)
- HAMP (hepcidin antimicrobial peptide)
- GHRL (ghrelin and obestatin prepropeptide)

Link: http://amigo.geneontology.org/amigo/term/GO:0097693
